Organism: Homo sapiens
Source: Human Phenotype Ontology gene annotations

Genes with this phenotype in their diseases (5):
- NR4A2 (nuclear receptor subfamily 4 group A member 2): Autosomal dominant dopa-responsive dystonia (ORPHA:98808, frequent)
- GCH1 (GTP cyclohydrolase 1): Autosomal dominant dopa-responsive dystonia (ORPHA:98808, frequent); dystonia 5 (OMIM:128230)
- SPR (sepiapterin reductase): dopa-responsive dystonia due to sepiapterin reductase deficiency (OMIM:612716)
- IMPDH2 (inosine monophosphate dehydrogenase 2): Autosomal dominant dopa-responsive dystonia (ORPHA:98808, frequent)
- PCBD1 (pterin-4 alpha-carbinolamine dehydratase 1): pterin-4 alpha-carbinolamine dehydratase 1 deficiency (OMIM:264070)

Phenotype: Transient hyperphenylalaninemia
A condition of not having consistently high levels of phenylalanine in the blood but of experiencing temporary hyperphenylalaninemia following ingestion of large quantities of phenylalanine (for instance, following an oral loading test with phenylalanine).
Identifier: HP:0008297
Parent terms: is a Abnormal circulating phenylalanine concentration
